TUBA1C (Homo sapiens): relations recorded in MSigDB transcription factor motif sets

TUBA1C has its expression controlled by BACH2; HNF4A; JUN; MAFG; NFE2; NFE2L1; NFE2L2; SP1; TCF3; TFAP4; ZEB1.